oxidoreductase activity, acting on a sulfur group of donors
Homo sapiens, Harmonizome dataset GO Molecular Function Annotations

Catalysis of an oxidation-reduction (redox) reaction in which a sulfur-containing group acts as a hydrogen or electron donor and reduces a hydrogen or electron acceptor. (Gene Ontology, GO_0016667)

Link: http://amigo.geneontology.org/amigo/term/GO:0016667
Set type: molecular function
Association: gene-molecular function associations from curated gene annotations
Measurement: association by literature curation

Genes (48):
CCS, CHCHD4, DLD, DNAJC10, ENOX2, ERO1A, ERO1B, GFER, GLRX, GLRX2, GLRX3, GLRX5, GRXCR1, GSR, GSTK1, GSTO1, GSTO2, IFI30, MSRA, MSRB1, MSRB2, MSRB3, NXN, PCYOX1, PCYOX1L,
PDIA2, PDIA3, PRDX3, PTGES2, QSOX1, QSOX2, SH3BGRL3, SQOR, SRXN1, STAB1, STAB2, SUOX, TMX1, TXN, TXN2, TXNDC12, TXNDC17, TXNDC2, TXNDC8, TXNL1, TXNRD1, TXNRD2, TXNRD3
